Organism: Sus scrofa
Source: Gene Ontology annotations
Aspect: molecular function
Evidence codes: IBA biological aspect of ancestor; IEA electronic annotation; ISS sequence or structural similarity; NAS non-traceable author statement

Genes annotated directly (6):
- LTBP4: enables, IBA
- TGFBR2: enables, IBA
- TGFBR3: contributes to, IBA | enables, NAS PMID:1333192; IEA; ISS PMID:1333192
- TGFB3: enables, ISS; IEA
- TGFBR1: enables, IEA; ISS
- TGFBR3L: contributes to, IBA

Genes annotated directly: enables, IBA; IEA (4):
- WFIKKN1 (WAP, follistatin/kazal, immunoglobulin, kunitz and netrin domain containing 1)
- WFIKKN2 (WAP, follistatin/kazal, immunoglobulin, kunitz and netrin domain containing 2)
- NRROS (negative regulator of reactive oxygen species)
- VASN (vasorin)

Genes annotated directly: enables, IEA (5):
TSKU, LTBP1, HYAL2, ENG, LRRC32

GO term: transforming growth factor beta binding
Binding to TGF-beta, transforming growth factor beta, a multifunctional peptide that controls proliferation, differentiation and other functions in many cell types.
Identifier: GO:0050431
Synonyms: TGF-beta binding; TGFbeta binding
Parent terms: is a growth factor binding; is a cytokine binding
